Gene set: T Cell Apoptotic Process (GO:0070231)
Species: Homo sapiens
Database: Enrichr library GO Biological Process 2026
Set type: genes annotated to a Gene Ontology biological process
Resource: http://www.geneontology.org/

Genes (9):
- LMBR1L (limb development membrane protein 1 like)
- EBF4 (EBF transcription factor 4)
- AKT1 (AKT serine/threonine kinase 1)
- FAS (Fas cell surface death receptor)
- RIPK1 (receptor interacting serine/threonine kinase 1)
- FASLG (Fas ligand)
- GLI3 (GLI family zinc finger 3)
- SIVA1 (SIVA1 apoptosis inducing factor)
- CLC (Charcot-Leyden crystal galectin)
